Organism: Mus musculus
Source: miEAA, miRPathDB GO Biological process mature

microRNAs (1):
mmu-miR-1960

microRNA set: glycosylation
